Organism: Mus musculus
Source: miEAA, NPInter precursor

microRNAs (2):
mmu-mir-29a, mmu-mir-212

microRNA set: Nae1
